mdr1
Homo sapiens, Harmonizome dataset GeneRIF Biological Term Annotations

Set type: biological term
Association: gene-biological term associations from literature-supported statements describing functions of genes
Measurement: association by literature curation

Genes (131):
- ABCA2 (ATP binding cassette subfamily A member 2)
- ABCA3 (ATP binding cassette subfamily A member 3)
- ABCB1 (ATP binding cassette subfamily B member 1)
- ABCB11 (ATP binding cassette subfamily B member 11)
- ABCB4 (ATP binding cassette subfamily B member 4)
- ABCB5 (ATP binding cassette subfamily B member 5)
- ABCC1 (ATP binding cassette subfamily C member 1 (ABCC1 blood group))
- ABCC10 (ATP binding cassette subfamily C member 10)
- ABCC2 (ATP binding cassette subfamily C member 2)
- ABCC3 (ATP binding cassette subfamily C member 3)
- ABCC5 (ATP binding cassette subfamily C member 5)
- ABCG2 (ATP binding cassette subfamily G member 2 (JR blood group))
- AKT1 (AKT serine/threonine kinase 1)
- APEX1 (apurinic/apyrimidinic endodeoxyribonuclease 1)
- ARNT (aryl hydrocarbon receptor nuclear translocator)
- ATP7B (ATPase copper transporting beta)
- AURKB (aurora kinase B)
- BAX (BCL2 associated X, apoptosis regulator)
- BCL2 (BCL2 apoptosis regulator)
- BCL2L11 (BCL2 like 11)
- BIRC2 (baculoviral IAP repeat containing 2)
- BIRC5 (baculoviral IAP repeat containing 5)
- CAV1 (caveolin 1)
- CCND1 (cyclin D1)
- CD38 (CD38 molecule)
- CD44 (CD44 molecule (IN blood group))
- CDKN1A (cyclin dependent kinase inhibitor 1A)
- CDKN2A (cyclin dependent kinase inhibitor 2A)
- CDX2 (caudal type homeobox 2)
- CEBPB (CCAAT enhancer binding protein beta)
- CIAPIN1 (cytokine induced apoptosis inhibitor 1)
- CNR2 (cannabinoid receptor 2)
- CTBP1 (C-terminal binding protein 1)
- CTNNB1 (catenin beta 1)
- CTTN (cortactin)
- CYP11A1 (cytochrome P450 family 11 subfamily A member 1)
- CYP2C9 (cytochrome P450 family 2 subfamily C member 9)
- CYP2D6 (cytochrome P450 family 2 subfamily D member 6 (gene/pseudogene))
- CYP3A4 (cytochrome P450 family 3 subfamily A member 4)
- CYP3A5 (cytochrome P450 family 3 subfamily A member 5)
- DHX9 (DExH-box helicase 9)
- DNAJC15 (DnaJ heat shock protein family (Hsp40) member C15)
- DPYD (dihydropyrimidine dehydrogenase)
- E2F1 (E2F transcription factor 1)
- EAPP (E2F associated phosphoprotein)
- EGFR (epidermal growth factor receptor)
- EGR1 (early growth response 1)
- ERCC1 (ERCC excision repair 1, endonuclease non-catalytic subunit)
- ESR1 (estrogen receptor 1)
- ETS1 (ETS proto-oncogene 1, transcription factor)
- ETS2 (ETS proto-oncogene 2, transcription factor)
- ETV4 (ETS variant transcription factor 4)
- FLT3 (fms related receptor tyrosine kinase 3)
- FZD1 (frizzled class receptor 1)
- GSTM1 (glutathione S-transferase mu 1)
- GSTP1 (glutathione S-transferase pi 1)
- GSTT1 (glutathione S-transferase theta 1)
- HAX1 (HCLS1 associated protein X-1)
- HDAC3 (histone deacetylase 3)
- HIF1A (hypoxia inducible factor 1 subunit alpha)
- HOXC6 (homeobox C6)
- HSD3B1 (hydroxy-delta-5-steroid dehydrogenase, 3 beta- and steroid delta-isomerase 1)
- HSF1 (heat shock transcription factor 1)
- HSPA4 (heat shock protein family A (Hsp70) member 4)
- HTR2A (5-hydroxytryptamine receptor 2A)
- HTR2C (5-hydroxytryptamine receptor 2C)
- IGF2BP1 (insulin like growth factor 2 mRNA binding protein 1)
- IGH (immunoglobulin heavy locus)
- IL10 (interleukin 10)
- JUN (Jun proto-oncogene, AP-1 transcription factor subunit)
- JUNB (JunB proto-oncogene, AP-1 transcription factor subunit)
- KLF8 (KLF transcription factor 8)
- LRP1 (LDL receptor related protein 1)
- LRPPRC (leucine rich pentatricopeptide repeat containing)
- MGMT (O-6-methylguanine-DNA methyltransferase)
- MIF (macrophage migration inhibitory factor)
- MIR145 (microRNA 145)
- MIR16-1 (microRNA 16-1)
- MIR19A (microRNA 19a)
- MIR27A (microRNA 27a)
- MIR381 (microRNA 381)
- MIR451A (microRNA 451a)
- MIR495 (microRNA 495)
- MIRLET7D (microRNA let-7d)
- MIRLET7G (microRNA let-7g)
- MMP1 (matrix metallopeptidase 1)
- MMP2 (matrix metallopeptidase 2)
- MMP9 (matrix metallopeptidase 9)
- MTDH (metadherin)
- MTHFR (methylenetetrahydrofolate reductase)
- MUC4 (mucin 4, cell surface associated)
- MVP (major vault protein)
- MYCN (MYCN proto-oncogene, bHLH transcription factor)
- MYOD1 (myogenic differentiation 1)
- NANOG (Nanog homeobox)
- NR1I2 (nuclear receptor subfamily 1 group I member 2)
- PARP1 (poly(ADP-ribose) polymerase 1)
- PRKAR2A (protein kinase cAMP-dependent type II regulatory subunit alpha)
- PSMD10 (proteasome 26S subunit, non-ATPase 10)
- PTGS2 (prostaglandin-endoperoxide synthase 2)
- RELA (RELA proto-oncogene, NF-kB subunit)
- RRM1 (ribonucleotide reductase catalytic subunit M1)
- SLC19A1 (solute carrier family 19 member 1)
- SLC6A3 (solute carrier family 6 member 3)
- SLCO1B1 (solute carrier organic anion transporter family member 1B1)
- SRC (SRC proto-oncogene, non-receptor tyrosine kinase)
- SRI (sorcin)
- SSTR2 (somatostatin receptor 2)
- STAT3 (signal transducer and activator of transcription 3)
- TBC1D9 (TBC1 domain family member 9)
- TCF7L2 (transcription factor 7 like 2)
- TP53 (tumor protein p53)
- TP73 (tumor protein p73)
- TPMT (thiopurine S-methyltransferase)
- TRPS1 (transcriptional repressor GATA binding 1)
- TRPV1 (transient receptor potential cation channel subfamily V member 1)
- TUBA1A (tubulin alpha 1a)
- TUBB3 (tubulin beta 3 class III)
- TYMS (thymidylate synthetase)
- UGCG (UDP-glucose ceramide glucosyltransferase)
- UGT1A1 (UDP glucuronosyltransferase family 1 member A1)
- UHRF1 (ubiquitin like with PHD and ring finger domains 1)
- VDR (vitamin D receptor)
- VEGFA (vascular endothelial growth factor A)
- WNT2 (Wnt family member 2)
- WNT3 (Wnt family member 3)
- WNT4 (Wnt family member 4)
- WT1 (WT1 transcription factor)
- XRCC1 (X-ray repair cross complementing 1)
- YBX1 (Y-box binding protein 1)
- ZAP70 (zeta chain of T cell receptor associated protein kinase 70)
